# FECH

Organism: Homo sapiens
Source: Harmonizome dataset Pathway Commons Protein-Protein Interactions
Set type: interacting protein
Association: protein-protein associations from low-throughput or high-throughput protein-protein interaction data
Measurement: association by data aggregation

ferrochelatase. The protein encoded by this gene is localized to the mitochondrion, where it catalyzes the insertion of the ferrous form of iron into protoporphyrin IX in the heme synthesis pathway. Mutations in this gene are associated with erythropoietic protoporphyria. Two transcript variants encoding different isoforms have been found for this gene. A pseudogene of this gene is found on chromosome 3.[provided by RefSeq, May 2010] (NCBI Entrez Gene Database, 2235)

Genes (170):
CLEC4M NDUFA10 MYO1C NHERF1 MCM7 RGPD6 FBXO6 MRPS21 LRRC47 RFC3 YTHDC2 EIF3F PCNA SSR4 NUP153 IMPDH2 PPP2R2D SACK1F PPP2CA OPA1 EIF3H HERC2 PELO PLRG1 INPP5D
USP20 EIF3C KBTBD3 TUBB8 ZMPSTE24 RUVBL1 ARRB2 VDAC2 XRCC5 MRPS34 CTSB PPP2R5C N4BP3 RAP2B NOLC1 EEF1A1 PSMD12 PSMD11 ZNF770 CPSF6 MICOS10 NEDD8 MRPS31 SDF4 ECI2
ATP12A TEX10 NUCKS1 MTDH NNT TMT1A ALDH3A2 MRPS26 RPS23 GPT2 DNAJB12 HSPA1B KRT10 PPP2R2A ATAD3B CUL3 GRB2 EIF3K PPME1 TYSND1 VAPB RANBP9 MCM6 OSBPL3 MRPL44
FAM234A EIF3A HSPA8 PDIA6 RIOX1 CPNE3 NUDC SRSF11 PLEKHA7 PLEC POLDIP3 LMNA FAHD1 NDUFA9 LRRC59 RPS10 MRPS14 MYO1A PLK1 ATP6AP2 RFC4 RAD50 TNPO1 RAD17 HSPB1
APBA2 ABCB7 ARL1 UCHL3 MTHFD1 PDIA5 SRRM2 UBAC2 MME CA2 ARMC10 SGO1 PPP2R1A PSMD6 SYTL4 ACADM PPP2R5D MDM2 MRPS25 UTRN SLC16A1 RPL30 IRAG1 UBC PPP2R5E
RFC2 EIF3D KPNA3 COPS6 FLOT2 FOLH1 PSMD7 AHCYL1 RRM2 ELAVL1 WDR18 MCM4 EIF3E NDUFB4 PSIP1 UBR4 CDK5RAP3 VAPA SUN2 LAMTOR1 TM9SF1 MRPS35 RUVBL2 DIMT1 H2AC13
MAP7D1 USP42 IDH3A MYH9 BMS1 CALM1 IRAK2 COPS5 POTEH PPP2R5A FAAH SUCLA2 NEURL4 LONP1 RBM39 AMOT EIF3L ATP5MF PPP2CB ANAPC2

Link: http://www.ncbi.nlm.nih.gov/gene/2235
